Disease: Parkinsonism-Dystonia, Childhood-Onset, 3
Species: Rattus norvegicus
Database: Rat Genome Database disease ontology annotations
Description: An autosomal recessive neurodegenerative disorder with onset in infancy or early childhood. Caused by homozygous or compound heterozygous mutation in the WARS2 gene on chromosome 1p12.
Identifier: DOID:9001163
Synonyms: PKDYS3
Parent terms: is a dopamine transporter deficiency syndrome
Evidence codes: ISO sequence orthology

Genes annotated directly (1):
- Wars2 (tryptophanyl tRNA synthetase 2 (mitochondrial)): ISO from OMIM; ISO from ClinVar PMID:25741868
